# inositol trisphosphate phosphatase activity

Organism: Homo sapiens
Source: Harmonizome dataset GO Molecular Function Annotations 2023
Set type: molecular function
Association: gene-molecular function associations from curated gene annotations
Measurement: association by literature curation

Catalysis of the reaction: myo-inositol trisphosphate + H2O = myo-inositol bisphosphate + phosphate. (Gene Ontology, GO_0046030)

Genes (11):
- INPP5J (inositol polyphosphate-5-phosphatase J)
- INPP4B (inositol polyphosphate-4-phosphatase type II B)
- SYNJ1 (synaptojanin 1)
- OCRL (OCRL inositol polyphosphate-5-phosphatase)
- INPPL1 (inositol polyphosphate phosphatase like 1)
- PMPCA (peptidase, mitochondrial processing subunit alpha)
- INPP4A (inositol polyphosphate-4-phosphatase type I A)
- INPP5K (inositol polyphosphate-5-phosphatase K)
- INPP1 (inositol polyphosphate-1-phosphatase)
- INPP5A (inositol polyphosphate-5-phosphatase A)
- INPP5B (inositol polyphosphate-5-phosphatase B)

Link: http://amigo.geneontology.org/amigo/term/GO:0046030
